Organism: Bos taurus
Source: Gene Ontology annotations
Aspect: biological process
Evidence codes: IEA electronic annotation

Genes annotated directly (3):
- COPS7A: involved in, IEA
- COPS8: involved in, IEA
- COPS7B: involved in, IEA

GO term: COP9 signalosome assembly
The aggregation, arrangement and bonding together of a set of components to form a COP9 signalosome.
Identifier: GO:0010387
Parent terms: is a protein-containing complex assembly
